Organism: Homo sapiens
Source: Enrichr library Rummagene transcription factors
Set type: gene sets mined from supplementary tables of open-access papers
Resource: https://rummagene.com/

Genes (30):
GINS4, KAT6A, ADAM18, ADAM2, IDO1, IDO2, ADAM9, CHRNA6, GOLGA7, IKBKB, HOOK3, SMIM19, POLB, SLC20A2, PLAT, SFRP1, RNF170, TCIM, CHRNB3, VDAC3, ZMAT4, AP3M2, ANK1, DKK4, GPAT4,
ADAM32, TM2D2, NKX6-3, THAP1, HTRA4

Set: PMC8046804-41467 2021 22478 MOESM11 ESM.xlsx-Amp AA-TCGA-Unnamed 26 TEAD1
Study: PMC8046804
